Organism: Homo sapiens
Source: Rat Genome Database disease ontology annotations
Evidence codes: EXP inferred from experiment; IAGP association of genotype and phenotype

Genes annotated directly (4):
- COL5A1 (collagen type V alpha 1 chain): EXP from CTD PMID:8752669; IAGP from ClinVar; IAGP from ClinVar PMID:25741868
- COL5A2 (collagen type V alpha 2 chain): IAGP from ClinVar; IAGP from OMIM; IAGP from ClinVar PMID:11668615; 6 more
- AEBP1 (AE binding protein 1): IAGP from ClinVar
- DNAJB6 (DnaJ heat shock protein family (Hsp40) member B6): IAGP from ClinVar PMID:22366786

Disease: Ehlers-Danlos syndrome classic type 2
An Ehlers-Danlos syndrome that has material basis in heterozygous mutation in the collagen alpha-2(V) gene on chromosome 2q31 and that is characterized by the absence of widened atrophic scars.
Identifier: DOID:0080726
Synonyms: COL5A2-related condition; COL5A2-RELATED DISORDERS; EDS2; EDSCL2; EDS II; Ehlers-Danlos syndrome, mild classic type
Parent terms: is a autosomal dominant disease; is a Ehlers-Danlos syndrome
